Organism: Homo sapiens
Source: Harmonizome dataset HMDB Metabolites of Enzymes
Set type: metabolite
Association: protein-metabolite associations by manual literature curation
Measurement: association by literature curation

Genes (34):
- DGAT1 (diacylglycerol O-acyltransferase 1)
- APOC3 (apolipoprotein C3)
- SLC27A1 (solute carrier family 27 member 1)
- PNLIP (pancreatic lipase)
- MTTP (microsomal triglyceride transfer protein)
- LIPA (lipase A, lysosomal acid type)
- MOGAT3 (monoacylglycerol O-acyltransferase 3)
- PNPLA4 (patatin like domain 4, phospholipase and triacylglycerol lipase)
- CETP (cholesteryl ester transfer protein)
- APOA1 (apolipoprotein A1)
- APOE (apolipoprotein E)
- LIPG (lipase G, endothelial type)
- PNLIPRP2 (pancreatic lipase related protein 2 (gene/pseudogene))
- CES1 (carboxylesterase 1)
- CPT1B (carnitine palmitoyltransferase 1B)
- PLB1 (phospholipase B1)
- MOGAT2 (monoacylglycerol O-acyltransferase 2)
- MGLL (monoglyceride lipase)
- CD36 (CD36 molecule (CD36 blood group))
- PNPLA3 (patatin like domain 3, 1-acylglycerol-3-phosphate O-acyltransferase)
- APOB (apolipoprotein B)
- MOGAT1 (monoacylglycerol O-acyltransferase 1)
- CPT1A (carnitine palmitoyltransferase 1A)
- APOA5 (apolipoprotein A5)
- CPT2 (carnitine palmitoyltransferase 2)
- APOA4 (apolipoprotein A4)
- P4HB (prolyl 4-hydroxylase subunit beta)
- LPL (lipoprotein lipase)
- DGAT2 (diacylglycerol O-acyltransferase 2)
- LIPF (lipase F, gastric type)
- PNLIPRP1 (pancreatic lipase related protein 1)
- LIPE (lipase E, hormone sensitive type)
- LIPC (lipase C, hepatic type)
- CEL (carboxyl ester lipase)

Gene list: TG(22:0/18:1(9Z)/24:1(15Z))
Link: http://www.hmdb.ca/metabolites/HMDB46515
